autoimmune disease of the nervous system
Xenopus tropicalis, Alliance of Genome Resources disease annotations

An autoimmune disease affecting the nervous system.

Identifier: DOID:438
Synonyms: autoimmune disorders of the nervous system; autoimmune nervous system diseases; autoimmune nervous system disorder; nervous system autoimmune disorders; Nervous System Immune Diseases; nervous system immune disorders
Parent terms: is a autoimmune disease; is a nervous system disease
Child terms with annotated genes: Aicardi-Goutieres syndrome (10); autoimmune disease of central nervous system (156); autoimmune disease of eyes, ear, nose and throat (23); autoimmune disease of peripheral nervous system (60); Vogt-Koyanagi-Harada disease (6); Stiff-Person syndrome (4); polyradiculoneuropathy (11); central nervous system vasculitis (57)
Evidence codes: IEA electronic annotation

Associated genes (2):
- aldoc (aldolase, fructose-bisphosphate C): implicated via orthology, IEA based on ALDOC (Hsa)
- anxa5 (annexin A5): implicated via orthology, IEA based on ANXA5 (Hsa)

Further genes annotated to more specific terms (244):
hsd17b4, LOC116406483, LOC100489487, hdac1, clec16a, mhc1-uba7.2, apcs.3, ciita, c6.2, pmp22, LOC116406856, cd36, cd36l, mr1l, XB22061511, col1a1, grn, LOC101732468, gstm1, mag, mhc1-uba7.4, cxcl8a.2, adar, cd86, sh2d2a,
shh, LOC100490385, LOC100498318, LOC101730710, fas, mmp2, cd40, mhc1-uba7.5, LOC100496169, mhc1-uba13, cd40lg, mhc1-uca, mhc1-uba13.2, LOC100496716, myog, irf5, cst8, LOC100494223, rgma, phactr2, samhd1, itgb2, cat.3, trex2, hcrt,
timd4, btnl8, mhc2-daa, mhc1-uba7.6, kif5a, mfge8, mhc1-uba6, LOC101734387, mhc1-uaa, tshr, gstt1, polg, LOC101730829, crp.1, nog, gdnf, cav1, il4r, LOC100492966, LOC116411669, hsp90ab1, gli1, LOC100496876, mmp19, il21r,
il18, kif1a, slc11a1, LOC116406860, LOC116406665, mhc1-uba15, lrch1, adipoq, LOC100494132, timp1, apoa1, LOC100494903, cxcl8b.2, edn1, mhc1-uba2, stat4, bdnf, serpine1, aire, XB990108, eln1, LOC100493300, LOC101734099, aqp4, LOC105946938,
trak1, mhc1-uba4, ptpn22, rhoa.2, cxcr3.2, tnf, fcrlb, a2mb, rapsn, mphosph9, rhoc, ndufs2, LOC100490728, ngfr, svep1l, chat, mhc1-uba2.2, a2m, mhc1-uba16.4, LOC100491968, mhc1-uba16.2, padi2, b4galt5, crh.2, ifih1,
c2, dll1, lsm11, h6pd, igf1, klc1, faslg, cd80, prf1, LOC100497496, il2rb, cacna1a, mhc1-uba16, acan, cfh, adamts14, mhc1-uba1.2, apoa4, LOC116406716, mhc1-uba12, pparg, igf2, LOC100494460, mhc1-uba7.3, mhc1-uba16.3,
c3, nectin2, apcs.2, azgp1 (provisional), nefh, LOC105946710, mbl2, LOC105948365, LOC100491214, fcrla, cntf, il10, LOC100487834, nefl, mhc1-uba13.5, musk, il6, bcl2l2, cxcl9, gad2, LOC101732506, cat, XB5960289, cat.2, fcgr1,
cxcl10, cd59, ache, LOC100494295, agt, LOC100488536, mmp9.2, rnaseh2c, rnaseh2a, LOC100494743, LOC100492134, LOC116406858, LOC108646250, crh, cxcl2, arpc5, ifng, mhc1-uba5, XB5857568, mhc1-uba13.4, plp1, LOC100497762, crp.2, rnaseh2b, pnmt,
LOC116408033, hspa8, gc, ctla4, tnfrsf1a, ca1, adrb2, ctss, vdr, mhc1-uda, ccl5, tap2, ptprc, mhc1-uba14, chrm1, il1b, bche, ctsb, cxcl8a, cnp, XB5763442, ccr2, pla2g7, c6, mbp,
LOC100493140, ctsl, LOC100491547, mhc1-uba13.3, b4galt6, ccl4, sox2, esr2, LOC108644855, notch4, kif1b, gabra3, LOC100497914, jag1, prf1.2, chrna1, mhc2-dab, LOC116407927, cmpk2
